Organism: Rattus norvegicus
Source: Gene Ontology annotations
Aspect: biological process
Evidence codes: IBA biological aspect of ancestor; IEA electronic annotation; IMP mutant phenotype; ISO sequence orthology; ISS sequence or structural similarity

Genes annotated directly (4):
- Ankrd2 (ankyrin repeat domain 2): acts upstream of or within, ISO
- Klhl41 (kelch-like family member 41): involved in, ISS; IBA; ISO
- Neu1 (neuraminidase 1): involved in, IMP PMID:20100694
- Zfp609 (zinc finger protein 609): involved in, IEA; ISO

Further genes annotated to more specific terms (21):
Paxbp1, Pax7, Mir199a2, Mir1a-1, Mir499a, Mir1, Gata6, Pitx2, Csf1r, Mir204, Megf10, Mir10a, Atf2, Sox15, Ppard, Mir134, Meis2, Myod1, Igf1, Mstn, Kcna5

GO term: regulation of myoblast proliferation
Any process that modulates the frequency, rate or extent of myoblast proliferation.
Identifier: GO:2000291
Parent terms: is a regulation of cell population proliferation
Regulates: regulates myoblast proliferation
Child terms with annotated genes: regulation of cardiac muscle myoblast proliferation (6); positive regulation of myoblast proliferation (13); negative regulation of myoblast proliferation (8)
